Curated Gene Ontology annotations of one organism
Evidence codes: EXP inferred from experiment; ISS sequence or structural similarity

DNA (cytosine-5-)-methyltransferase activity (molecular function, GO:0003886)
- mthTIM (Type II methyltransferase M.MthTI): enables, EXP PMID:1512204

G/T mismatch-specific thymine-DNA glycosylase activity (molecular function, GO:0141016)
- mig (Thymine/uracil-DNA glycosylase): enables, EXP PMID:11788726; enables, EXP PMID:8895589

formate dehydrogenase (coenzyme F420) activity (molecular function, GO:0043794)
- fdhB (F420-dependent formate dehydrogenase subunit beta): enables, ISS

site-specific DNA-methyltransferase (cytosine-N4-specific) activity (molecular function, GO:0015667)
- mthZIM (Type II methyltransferase M.MthZI): enables, EXP PMID:1408820

type II site-specific deoxyribonuclease activity (molecular function, GO:0009036)
- mthTIR (Type II restriction enzyme MthTI): enables, EXP PMID:1512204
- mthZIR (Type II restriction enzyme MthZI): enables, EXP PMID:1408820

Organism: Methanothermobacter thermautotrophicus
